Organism: Homo sapiens
Source: Probes & Drugs

Targets (32):
- ADRA1A (adrenoceptor alpha 1A): biochemical pActivity 4.48
- ADRA1B (adrenoceptor alpha 1B): biochemical pActivity 4.48
- ADRA1D (adrenoceptor alpha 1D): biochemical pActivity 4.48
- ADRA2A (adrenoceptor alpha 2A): biochemical pActivity 5.11
- ADRA2B (adrenoceptor alpha 2B): biochemical pActivity 5.11
- ADRA2C (adrenoceptor alpha 2C): biochemical pActivity 5.11
- ALDH1A1 (aldehyde dehydrogenase 1 family member A1): biochemical pActivity 4.45
- CHRM1 (cholinergic receptor muscarinic 1): agonist; biochemical pActivity 7.45
- CYP1A2 (cytochrome P450 family 1 subfamily A member 2): biochemical pActivity 4.8
- CYP2D6 (cytochrome P450 family 2 subfamily D member 6 (gene/pseudogene)): biochemical pActivity 5.2; cellular pActivity 6.1
- DRD2 (dopamine receptor D2): antagonist; biochemical pActivity 7.08; cellular pActivity 7.14; drug target
- DRD3 (dopamine receptor D3): biochemical pActivity 7.46; cellular pActivity 7.17
- DRD4 (dopamine receptor D4): biochemical pActivity 5.93
- HTR1A (5-hydroxytryptamine receptor 1A): biochemical pActivity 5.11
- HTR1B (5-hydroxytryptamine receptor 1B): biochemical pActivity 5.11
- HTR1D (5-hydroxytryptamine receptor 1D): biochemical pActivity 5.11
- HTR1F (5-hydroxytryptamine receptor 1F): biochemical pActivity 5.11
- HTR2A (5-hydroxytryptamine receptor 2A): biochemical pActivity 5.6; cellular pActivity 5.7
- HTR2B (5-hydroxytryptamine receptor 2B): biochemical pActivity 6.5; cellular pActivity 6.2
- HTR2C (5-hydroxytryptamine receptor 2C): biochemical pActivity 5.41; cellular pActivity 5.76
- HTR3A (5-hydroxytryptamine receptor 3A): antagonist; biochemical pActivity 5.7
- HTR3B (5-hydroxytryptamine receptor 3B): antagonist; biochemical pActivity 5.7
- HTR3C (5-hydroxytryptamine receptor 3C): biochemical pActivity 7.2
- HTR3D (5-hydroxytryptamine receptor 3D): biochemical pActivity 7.2
- HTR3E (5-hydroxytryptamine receptor 3E): biochemical pActivity 7.2
- HTR4 (5-hydroxytryptamine receptor 4): agonist; biochemical pActivity 6.1; drug target
- HTR6 (5-hydroxytryptamine receptor 6): biochemical pActivity 5.3
- KCNH2 (potassium voltage-gated channel subfamily H member 2): biochemical pActivity 5.56
- LMNA (lamin A/C): biochemical pActivity 6.3
- MPO (myeloperoxidase): biochemical pActivity 6.46
- RAB9A (RAB9A, member RAS oncogene family): biochemical pActivity 5.25
- SLC22A1 (solute carrier family 22 member 1): cellular pActivity 4.02

Compound: METOCLOPRAMIDE
